# pyrimidine nucleotide biosynthetic process

Organism: Sus scrofa
Source: Gene Ontology annotations
Aspect: biological process
Evidence codes: IEA electronic annotation

The chemical reactions and pathways resulting in the formation of a pyrimidine nucleotide, a compound consisting of nucleoside (a pyrimidine base linked to a deoxyribose or ribose sugar) esterified with a phosphate group at either the 3' or 5'-hydroxyl group of the sugar.

Genes annotated directly: involved in, IEA (5):
- CTPS2 (CTP synthase 2)
- CTPS1 (CTP synthase 1)
- CMPK1 (cytidine/uridine monophosphate kinase 1)
- UMPS (uridine monophosphate synthetase)
- SLC4A7 (solute carrier family 4 member 7)

Further genes annotated to more specific terms (26):
- A0A287AZQ6
- A0A5G2QF48
- CAD (carbamoyl-phosphate synthetase 2, aspartate transcarbamylase, and dihydroorotase)
- CDA (cytidine deaminase)
- CDADC1 (cytidine and dCMP deaminase domain containing 1)
- CMPK2 (cytidine/uridine monophosphate kinase 2)
- DCTD (dCMP deaminase)
- DHODH (dihydroorotate dehydrogenase (quinone))
- DTYMK (deoxythymidylate kinase)
- DUT (deoxyuridine triphosphatase)
- NME1 (NME/NM23 nucleoside diphosphate kinase 1)
- NME2 (NME/NM23 nucleoside diphosphate kinase 2)
- NME3 (NME/NM23 nucleoside diphosphate kinase 3)
- NME4 (NME/NM23 nucleoside diphosphate kinase 4)
- NME5 (NME/NM23 family member 5)
- NME6 (NME/NM23 nucleoside diphosphate kinase 6)
- NME7 (NME/NM23 family member 7)
- NME9 (NME/NM23 family member 9)
- RRM1 (ribonucleotide reductase catalytic subunit M1)
- TK1 (thymidine kinase 1)
- TYMS (thymidylate synthetase)
- UCK1 (uridine-cytidine kinase 1)
- UCK2 (uridine-cytidine kinase 2)
- UCKL1 (uridine-cytidine kinase 1 like 1)
- UPP1 (uridine phosphorylase 1)
- UPP2 (uridine phosphorylase 2)

Identifier: GO:0006221
Synonyms: pyrimidine nucleotide anabolism; pyrimidine nucleotide biosynthesis; pyrimidine nucleotide formation; pyrimidine nucleotide synthesis
Parent terms: is a pyrimidine nucleotide metabolic process; is a nucleotide biosynthetic process; is a pyrimidine-containing compound biosynthetic process
Child terms with annotated genes: pyrimidine ribonucleotide biosynthetic process (22); pyrimidine deoxyribonucleotide biosynthetic process (9); pyrimidine nucleotide salvage (8)
